# RAN

Organism: Homo sapiens
Source: miEAA, NPInter precursor

microRNAs (3):
- hsa-mir-320a
- hsa-mir-451a
- hsa-mir-1260b
